Organism: Drosophila melanogaster
Source: Alliance of Genome Resources disease annotations
Evidence codes: IEA electronic annotation

Associated genes (1):
- CaMKII (Calcium/calmodulin-dependent protein kinase II): implicated via orthology, IEA based on CAMK2A (Hsa)

Disease: autosomal recessive intellectual developmental disorder 63
An autosomal recessive intellectual developmental disorder that has material basis in homozygous mutation in the CAMK2A gene on chromosome 5q32.
Identifier: DOID:0081224
Synonyms: INTELLECTUAL DISABILITY, AUTOSOMAL RECESSIVE 63; mental retardation, autosomal recessive 63; MRT63
Parent terms: is a autosomal recessive intellectual developmental disorder
